Set: flavonoid biosynthetic process
Species: Homo sapiens
Database: Harmonizome dataset GO Biological Process Annotations 2015
Description: The chemical reactions and pathways resulting in the formation of flavonoids, a group of phenolic derivatives containing a flavan skeleton. (Gene Ontology, GO_0009813)
Link: http://amigo.geneontology.org/amigo/term/GO:0009813
Set type: biological process

Genes (20):
UGT1A7, UGT2B17, UGT1A4, UGT1A9, UGT1A6, UGT2A3, UGT8, UGT3A1, UGT1A3, UGT2B28, UGT2B4, UGT1A5, UGT2B15, UGT1A8, UGT1A10, UGT2B10, UGT1A1, UGT2B11, UGT2B7, UGT3A2
